# adenyl-nucleotide exchange factor activity

Organism: Escherichia coli K-12
Source: Gene Ontology annotations
Aspect: molecular function
Evidence codes: IBA biological aspect of ancestor; IDA direct assay; IEA electronic annotation

Binds to and stimulates the hydrolysis and exchange of adenyl nucleotides by other proteins.

Genes annotated directly (1):
- grpE (nucleotide exchange factor GrpE): enables, IDA PMID:1826368; IDA PMID:8599944; IEA; IBA

Identifier: GO:0000774
Parent terms: is a ATPase regulator activity
